Organism: Homo sapiens
Source: miEAA, GO Annotations indirect mature (part 1 of 2)

microRNAs (2133):
hsa-let-7a-2-3p, hsa-let-7a-3p, hsa-let-7a-5p, hsa-let-7b-3p, hsa-let-7b-5p, hsa-let-7c-3p, hsa-let-7c-5p, hsa-let-7d-5p, hsa-let-7e-5p, hsa-let-7f-1-3p, hsa-let-7f-2-3p, hsa-let-7f-5p, hsa-let-7g-3p, hsa-let-7g-5p, hsa-let-7i-5p, hsa-miR-1-3p, hsa-miR-1-5p, hsa-miR-100-3p, hsa-miR-100-5p, hsa-miR-101-3p, hsa-miR-101-5p, hsa-miR-103a-3p, hsa-miR-103b, hsa-miR-105-3p, hsa-miR-105-5p,
hsa-miR-106a-3p, hsa-miR-106a-5p, hsa-miR-106b-3p, hsa-miR-106b-5p, hsa-miR-107, hsa-miR-10a-3p, hsa-miR-10a-5p, hsa-miR-10b-3p, hsa-miR-10b-5p, hsa-miR-1178-3p, hsa-miR-1178-5p, hsa-miR-1179, hsa-miR-1180-3p, hsa-miR-1180-5p, hsa-miR-1182, hsa-miR-1183, hsa-miR-1184, hsa-miR-1185-1-3p, hsa-miR-1185-2-3p, hsa-miR-1185-5p, hsa-miR-1193, hsa-miR-1197, hsa-miR-1199-5p, hsa-miR-1200, hsa-miR-1202,
hsa-miR-1205, hsa-miR-1206, hsa-miR-1207-3p, hsa-miR-1207-5p, hsa-miR-1208, hsa-miR-122-5p, hsa-miR-1224-3p, hsa-miR-1224-5p, hsa-miR-1225-3p, hsa-miR-1225-5p, hsa-miR-1226-3p, hsa-miR-1226-5p, hsa-miR-1227-3p, hsa-miR-1227-5p, hsa-miR-1228-3p, hsa-miR-1228-5p, hsa-miR-1229-3p, hsa-miR-1229-5p, hsa-miR-122b-3p, hsa-miR-122b-5p, hsa-miR-1231, hsa-miR-1233-3p, hsa-miR-1233-5p, hsa-miR-1234-3p, hsa-miR-1236-3p,
hsa-miR-1237-3p, hsa-miR-1237-5p, hsa-miR-1238-3p, hsa-miR-1238-5p, hsa-miR-124-3p, hsa-miR-1244, hsa-miR-1245a, hsa-miR-1245b-3p, hsa-miR-1246, hsa-miR-1247-3p, hsa-miR-1248, hsa-miR-1250-3p, hsa-miR-1251-3p, hsa-miR-1252-3p, hsa-miR-1252-5p, hsa-miR-1253, hsa-miR-1255a, hsa-miR-1255b-2-3p, hsa-miR-1255b-5p, hsa-miR-1256, hsa-miR-1257, hsa-miR-1258, hsa-miR-125a-3p, hsa-miR-125a-5p, hsa-miR-125b-1-3p,
hsa-miR-125b-2-3p, hsa-miR-125b-5p, hsa-miR-126-5p, hsa-miR-1260b, hsa-miR-1261, hsa-miR-1263, hsa-miR-1264, hsa-miR-1265, hsa-miR-1266-3p, hsa-miR-1266-5p, hsa-miR-1267, hsa-miR-1269b, hsa-miR-127-5p, hsa-miR-1270, hsa-miR-1271-3p, hsa-miR-1271-5p, hsa-miR-1272, hsa-miR-1273h-3p, hsa-miR-1273h-5p, hsa-miR-1275, hsa-miR-1276, hsa-miR-1277-5p, hsa-miR-1278, hsa-miR-1279, hsa-miR-128-1-5p,
hsa-miR-128-2-5p, hsa-miR-128-3p, hsa-miR-1281, hsa-miR-1283, hsa-miR-1284, hsa-miR-1285-3p, hsa-miR-1285-5p, hsa-miR-1286, hsa-miR-1287-3p, hsa-miR-1287-5p, hsa-miR-1288-5p, hsa-miR-1289, hsa-miR-129-2-3p, hsa-miR-129-5p, hsa-miR-1290, hsa-miR-1291, hsa-miR-1292-3p, hsa-miR-1292-5p, hsa-miR-1293, hsa-miR-1295b-3p, hsa-miR-1295b-5p, hsa-miR-1296-3p, hsa-miR-1296-5p, hsa-miR-1297, hsa-miR-1298-5p,
hsa-miR-1299, hsa-miR-1301-3p, hsa-miR-1301-5p, hsa-miR-1302, hsa-miR-1303, hsa-miR-1304-3p, hsa-miR-1305, hsa-miR-1306-5p, hsa-miR-1307-3p, hsa-miR-130a-3p, hsa-miR-130a-5p, hsa-miR-130b-3p, hsa-miR-130b-5p, hsa-miR-132-3p, hsa-miR-1321, hsa-miR-1322, hsa-miR-1323, hsa-miR-1324, hsa-miR-133a-3p, hsa-miR-133a-5p, hsa-miR-133b, hsa-miR-134-3p, hsa-miR-134-5p, hsa-miR-1343-3p, hsa-miR-1343-5p,
hsa-miR-135a-3p, hsa-miR-135a-5p, hsa-miR-135b-3p, hsa-miR-135b-5p, hsa-miR-136-3p, hsa-miR-136-5p, hsa-miR-137-3p, hsa-miR-138-1-3p, hsa-miR-138-2-3p, hsa-miR-138-5p, hsa-miR-139-3p, hsa-miR-139-5p, hsa-miR-140-3p, hsa-miR-140-5p, hsa-miR-141-3p, hsa-miR-141-5p, hsa-miR-142-3p, hsa-miR-142-5p, hsa-miR-143-3p, hsa-miR-143-5p, hsa-miR-144-3p, hsa-miR-145-3p, hsa-miR-145-5p, hsa-miR-1468-3p, hsa-miR-1468-5p,
hsa-miR-146a-3p, hsa-miR-146a-5p, hsa-miR-146b-3p, hsa-miR-146b-5p, hsa-miR-1470, hsa-miR-1471, hsa-miR-147a, hsa-miR-148a-3p, hsa-miR-148a-5p, hsa-miR-148b-3p, hsa-miR-148b-5p, hsa-miR-149-3p, hsa-miR-149-5p, hsa-miR-150-3p, hsa-miR-150-5p, hsa-miR-151a-3p, hsa-miR-152-3p, hsa-miR-153-3p, hsa-miR-153-5p, hsa-miR-1537-5p, hsa-miR-1538, hsa-miR-154-3p, hsa-miR-155-3p, hsa-miR-155-5p, hsa-miR-15a-3p,
hsa-miR-15a-5p, hsa-miR-15b-3p, hsa-miR-15b-5p, hsa-miR-16-1-3p, hsa-miR-16-2-3p, hsa-miR-16-5p, hsa-miR-17-3p, hsa-miR-17-5p, hsa-miR-181a-2-3p, hsa-miR-181a-5p, hsa-miR-181b-2-3p, hsa-miR-181b-3p, hsa-miR-181b-5p, hsa-miR-181c-3p, hsa-miR-181c-5p, hsa-miR-181d-5p, hsa-miR-182-5p, hsa-miR-1825, hsa-miR-1827, hsa-miR-183-3p, hsa-miR-183-5p, hsa-miR-184, hsa-miR-185-3p, hsa-miR-185-5p, hsa-miR-186-3p,
hsa-miR-186-5p, hsa-miR-187-5p, hsa-miR-188-3p, hsa-miR-188-5p, hsa-miR-18a-3p, hsa-miR-18a-5p, hsa-miR-18b-5p, hsa-miR-1908-5p, hsa-miR-1909-3p, hsa-miR-1909-5p, hsa-miR-190a-3p, hsa-miR-191-5p, hsa-miR-1910-3p, hsa-miR-1910-5p, hsa-miR-1911-3p, hsa-miR-1912-3p, hsa-miR-1913, hsa-miR-1914-3p, hsa-miR-1914-5p, hsa-miR-1915-3p, hsa-miR-1915-5p, hsa-miR-192-3p, hsa-miR-192-5p, hsa-miR-193a-3p, hsa-miR-193a-5p,
hsa-miR-193b-3p, hsa-miR-193b-5p, hsa-miR-194-3p, hsa-miR-194-5p, hsa-miR-195-3p, hsa-miR-195-5p, hsa-miR-196a-3p, hsa-miR-196a-5p, hsa-miR-196b-5p, hsa-miR-197-3p, hsa-miR-1972, hsa-miR-1976, hsa-miR-198, hsa-miR-199a-3p, hsa-miR-199a-5p, hsa-miR-199b-3p, hsa-miR-199b-5p, hsa-miR-19a-3p, hsa-miR-19a-5p, hsa-miR-19b-1-5p, hsa-miR-19b-2-5p, hsa-miR-19b-3p, hsa-miR-200a-3p, hsa-miR-200a-5p, hsa-miR-200b-3p,
hsa-miR-200b-5p, hsa-miR-200c-3p, hsa-miR-200c-5p, hsa-miR-202-3p, hsa-miR-202-5p, hsa-miR-203a-3p, hsa-miR-203a-5p, hsa-miR-203b-3p, hsa-miR-203b-5p, hsa-miR-204-3p, hsa-miR-204-5p, hsa-miR-205-3p, hsa-miR-205-5p, hsa-miR-2052, hsa-miR-2053, hsa-miR-206, hsa-miR-208a-5p, hsa-miR-208b-5p, hsa-miR-20a-3p, hsa-miR-20a-5p, hsa-miR-20b-3p, hsa-miR-20b-5p, hsa-miR-21-3p, hsa-miR-21-5p, hsa-miR-210-3p,
hsa-miR-210-5p, hsa-miR-211-5p, hsa-miR-2110, hsa-miR-2113, hsa-miR-2114-3p, hsa-miR-2115-3p, hsa-miR-2115-5p, hsa-miR-2116-3p, hsa-miR-2116-5p, hsa-miR-2117, hsa-miR-212-3p, hsa-miR-212-5p, hsa-miR-214-3p, hsa-miR-214-5p, hsa-miR-215-3p, hsa-miR-215-5p, hsa-miR-216a-3p, hsa-miR-216a-5p, hsa-miR-216b-3p, hsa-miR-216b-5p, hsa-miR-217-5p, hsa-miR-218-2-3p, hsa-miR-218-5p, hsa-miR-219a-1-3p, hsa-miR-219a-2-3p,
hsa-miR-219a-5p, hsa-miR-219b-3p, hsa-miR-219b-5p, hsa-miR-22-3p, hsa-miR-22-5p, hsa-miR-221-3p, hsa-miR-222-3p, hsa-miR-222-5p, hsa-miR-223-3p, hsa-miR-223-5p, hsa-miR-224-3p, hsa-miR-224-5p, hsa-miR-2276-3p, hsa-miR-2276-5p, hsa-miR-2277-3p, hsa-miR-2278, hsa-miR-2355-3p, hsa-miR-2355-5p, hsa-miR-2392, hsa-miR-23a-3p, hsa-miR-23b-3p, hsa-miR-23c, hsa-miR-24-3p, hsa-miR-2467-3p, hsa-miR-2467-5p,
hsa-miR-25-3p, hsa-miR-25-5p, hsa-miR-2681-3p, hsa-miR-2681-5p, hsa-miR-2682-3p, hsa-miR-2682-5p, hsa-miR-26a-1-3p, hsa-miR-26a-2-3p, hsa-miR-26a-5p, hsa-miR-26b-3p, hsa-miR-26b-5p, hsa-miR-27a-3p, hsa-miR-27a-5p, hsa-miR-27b-3p, hsa-miR-27b-5p, hsa-miR-28-3p, hsa-miR-28-5p, hsa-miR-2861, hsa-miR-2909, hsa-miR-296-3p, hsa-miR-296-5p, hsa-miR-297, hsa-miR-298, hsa-miR-299-3p, hsa-miR-299-5p,
hsa-miR-29a-3p, hsa-miR-29a-5p, hsa-miR-29b-1-5p, hsa-miR-29b-2-5p, hsa-miR-29b-3p, hsa-miR-29c-3p, hsa-miR-300, hsa-miR-301a-3p, hsa-miR-301a-5p, hsa-miR-301b-3p, hsa-miR-301b-5p, hsa-miR-302a-3p, hsa-miR-302a-5p, hsa-miR-302b-3p, hsa-miR-302b-5p, hsa-miR-302c-3p, hsa-miR-302c-5p, hsa-miR-302d-3p, hsa-miR-302d-5p, hsa-miR-302e, hsa-miR-302f, hsa-miR-3064-3p, hsa-miR-3064-5p, hsa-miR-3065-3p, hsa-miR-3065-5p,
hsa-miR-3074-3p, hsa-miR-3074-5p, hsa-miR-30a-3p, hsa-miR-30a-5p, hsa-miR-30b-3p, hsa-miR-30b-5p, hsa-miR-30c-1-3p, hsa-miR-30c-2-3p, hsa-miR-30c-5p, hsa-miR-30d-3p, hsa-miR-30d-5p, hsa-miR-30e-3p, hsa-miR-30e-5p, hsa-miR-31-3p, hsa-miR-31-5p, hsa-miR-3116, hsa-miR-3118, hsa-miR-3119, hsa-miR-3120-3p, hsa-miR-3120-5p, hsa-miR-3121-3p, hsa-miR-3121-5p, hsa-miR-3122, hsa-miR-3123, hsa-miR-3124-3p,
hsa-miR-3124-5p, hsa-miR-3125, hsa-miR-3126-3p, hsa-miR-3127-3p, hsa-miR-3127-5p, hsa-miR-3128, hsa-miR-3129-3p, hsa-miR-3129-5p, hsa-miR-3130-3p, hsa-miR-3130-5p, hsa-miR-3131, hsa-miR-3133, hsa-miR-3134, hsa-miR-3135a, hsa-miR-3135b, hsa-miR-3136-3p, hsa-miR-3136-5p, hsa-miR-3137, hsa-miR-3138, hsa-miR-3139, hsa-miR-3140-3p, hsa-miR-3141, hsa-miR-3143, hsa-miR-3144-3p, hsa-miR-3144-5p,
hsa-miR-3145-3p, hsa-miR-3145-5p, hsa-miR-3147, hsa-miR-3148, hsa-miR-3149, hsa-miR-3150a-3p, hsa-miR-3150a-5p, hsa-miR-3150b-3p, hsa-miR-3150b-5p, hsa-miR-3151-3p, hsa-miR-3151-5p, hsa-miR-3152-3p, hsa-miR-3152-5p, hsa-miR-3153, hsa-miR-3154, hsa-miR-3155a, hsa-miR-3155b, hsa-miR-3156-3p, hsa-miR-3156-5p, hsa-miR-3157-3p, hsa-miR-3157-5p, hsa-miR-3158-3p, hsa-miR-3158-5p, hsa-miR-3159, hsa-miR-3160-3p,
hsa-miR-3160-5p, hsa-miR-3161, hsa-miR-3162-3p, hsa-miR-3162-5p, hsa-miR-3163, hsa-miR-3164, hsa-miR-3165, hsa-miR-3166, hsa-miR-3167, hsa-miR-3170, hsa-miR-3171, hsa-miR-3173-3p, hsa-miR-3173-5p, hsa-miR-3174, hsa-miR-3175, hsa-miR-3177-5p, hsa-miR-3178, hsa-miR-3179, hsa-miR-3180, hsa-miR-3180-3p, hsa-miR-3180-5p, hsa-miR-3182, hsa-miR-3183, hsa-miR-3184-3p, hsa-miR-3184-5p,
hsa-miR-3185, hsa-miR-3187-3p, hsa-miR-3187-5p, hsa-miR-3188, hsa-miR-3189-3p, hsa-miR-3189-5p, hsa-miR-3190-3p, hsa-miR-3190-5p, hsa-miR-3191-5p, hsa-miR-3192-3p, hsa-miR-3192-5p, hsa-miR-3194-3p, hsa-miR-3194-5p, hsa-miR-3195, hsa-miR-3196, hsa-miR-3198, hsa-miR-3199, hsa-miR-32-3p, hsa-miR-32-5p, hsa-miR-3200-5p, hsa-miR-3202, hsa-miR-320a-3p, hsa-miR-320b, hsa-miR-320c, hsa-miR-320d,
hsa-miR-320e, hsa-miR-323a-3p, hsa-miR-323a-5p, hsa-miR-324-3p, hsa-miR-324-5p, hsa-miR-325, hsa-miR-326, hsa-miR-328-3p, hsa-miR-328-5p, hsa-miR-329-3p, hsa-miR-329-5p, hsa-miR-330-3p, hsa-miR-330-5p, hsa-miR-331-3p, hsa-miR-331-5p, hsa-miR-335-3p, hsa-miR-335-5p, hsa-miR-338-3p, hsa-miR-338-5p, hsa-miR-339-5p, hsa-miR-33a-3p, hsa-miR-33a-5p, hsa-miR-33b-3p, hsa-miR-340-3p, hsa-miR-340-5p,
hsa-miR-342-3p, hsa-miR-342-5p, hsa-miR-345-5p, hsa-miR-346, hsa-miR-34a-3p, hsa-miR-34a-5p, hsa-miR-34b-3p, hsa-miR-34b-5p, hsa-miR-34c-3p, hsa-miR-34c-5p, hsa-miR-3529-3p, hsa-miR-3529-5p, hsa-miR-3605-5p, hsa-miR-3606-3p, hsa-miR-3606-5p, hsa-miR-3609, hsa-miR-361-3p, hsa-miR-361-5p, hsa-miR-3611, hsa-miR-3612, hsa-miR-3613-3p, hsa-miR-3613-5p, hsa-miR-3614-3p, hsa-miR-3614-5p, hsa-miR-3615,
hsa-miR-3616-5p, hsa-miR-3617-3p, hsa-miR-3617-5p, hsa-miR-3619-3p, hsa-miR-3619-5p, hsa-miR-362-3p, hsa-miR-362-5p, hsa-miR-3620-3p, hsa-miR-3622a-3p, hsa-miR-3622a-5p, hsa-miR-3622b-3p, hsa-miR-3622b-5p, hsa-miR-363-3p, hsa-miR-363-5p, hsa-miR-3646, hsa-miR-3650, hsa-miR-3651, hsa-miR-3652, hsa-miR-3658, hsa-miR-365a-3p, hsa-miR-365a-5p, hsa-miR-365b-3p, hsa-miR-365b-5p, hsa-miR-3660, hsa-miR-3661,
hsa-miR-3662, hsa-miR-3663-5p, hsa-miR-3664-3p, hsa-miR-3664-5p, hsa-miR-3665, hsa-miR-3666, hsa-miR-3667-3p, hsa-miR-3667-5p, hsa-miR-3668, hsa-miR-367-3p, hsa-miR-367-5p, hsa-miR-3670, hsa-miR-3671, hsa-miR-3672, hsa-miR-3674, hsa-miR-3675-3p, hsa-miR-3675-5p, hsa-miR-3677-5p, hsa-miR-3678-3p, hsa-miR-3679-3p, hsa-miR-3679-5p, hsa-miR-3680-3p, hsa-miR-3680-5p, hsa-miR-3681-3p, hsa-miR-3681-5p,
hsa-miR-3682-3p, hsa-miR-3682-5p, hsa-miR-3684, hsa-miR-3685, hsa-miR-3686, hsa-miR-3688-3p, hsa-miR-3688-5p, hsa-miR-3689a-3p, hsa-miR-3689a-5p, hsa-miR-3689b-3p, hsa-miR-3689b-5p, hsa-miR-3689c, hsa-miR-3689d, hsa-miR-3689e, hsa-miR-3689f, hsa-miR-369-3p, hsa-miR-369-5p, hsa-miR-3690, hsa-miR-3691-3p, hsa-miR-3691-5p, hsa-miR-3692-3p, hsa-miR-3692-5p, hsa-miR-370-3p, hsa-miR-370-5p, hsa-miR-3713,
hsa-miR-3714, hsa-miR-371a-3p, hsa-miR-371a-5p, hsa-miR-371b-3p, hsa-miR-371b-5p, hsa-miR-372-3p, hsa-miR-372-5p, hsa-miR-373-3p, hsa-miR-373-5p, hsa-miR-374a-3p, hsa-miR-374a-5p, hsa-miR-374b-3p, hsa-miR-374b-5p, hsa-miR-374c-5p, hsa-miR-375-3p, hsa-miR-376a-2-5p, hsa-miR-376a-3p, hsa-miR-376a-5p, hsa-miR-376c-3p, hsa-miR-377-3p, hsa-miR-377-5p, hsa-miR-378a-3p, hsa-miR-378a-5p, hsa-miR-378b, hsa-miR-378c,
hsa-miR-378d, hsa-miR-378e, hsa-miR-378f, hsa-miR-378g, hsa-miR-378h, hsa-miR-378i, hsa-miR-379-3p, hsa-miR-379-5p, hsa-miR-380-3p, hsa-miR-380-5p, hsa-miR-381-3p, hsa-miR-381-5p, hsa-miR-382-3p, hsa-miR-382-5p, hsa-miR-383-3p, hsa-miR-383-5p, hsa-miR-3907, hsa-miR-3908, hsa-miR-3909, hsa-miR-3910, hsa-miR-3912-3p, hsa-miR-3913-5p, hsa-miR-3915, hsa-miR-3916, hsa-miR-3918,
hsa-miR-3919, hsa-miR-3920, hsa-miR-3921, hsa-miR-3922-5p, hsa-miR-3924, hsa-miR-3925-3p, hsa-miR-3926, hsa-miR-3927-3p, hsa-miR-3928-3p, hsa-miR-3928-5p, hsa-miR-3929, hsa-miR-3934-3p, hsa-miR-3934-5p, hsa-miR-3935, hsa-miR-3936, hsa-miR-3939, hsa-miR-3941, hsa-miR-3942-3p, hsa-miR-3942-5p, hsa-miR-3943, hsa-miR-3944-5p, hsa-miR-3945, hsa-miR-3972, hsa-miR-3973, hsa-miR-3974,
hsa-miR-3975, hsa-miR-3976, hsa-miR-3977, hsa-miR-3978, hsa-miR-410-3p, hsa-miR-411-3p, hsa-miR-411-5p, hsa-miR-412-3p, hsa-miR-421, hsa-miR-422a, hsa-miR-423-3p, hsa-miR-423-5p, hsa-miR-424-3p, hsa-miR-424-5p, hsa-miR-425-3p, hsa-miR-425-5p, hsa-miR-4251, hsa-miR-4252, hsa-miR-4253, hsa-miR-4254, hsa-miR-4255, hsa-miR-4256, hsa-miR-4257, hsa-miR-4258, hsa-miR-4260,
hsa-miR-4261, hsa-miR-4262, hsa-miR-4263, hsa-miR-4264, hsa-miR-4265, hsa-miR-4266, hsa-miR-4267, hsa-miR-4268, hsa-miR-4269, hsa-miR-4270, hsa-miR-4271, hsa-miR-4272, hsa-miR-4273, hsa-miR-4274, hsa-miR-4275, hsa-miR-4276, hsa-miR-4277, hsa-miR-4278, hsa-miR-4279, hsa-miR-4280, hsa-miR-4282, hsa-miR-4284, hsa-miR-4287, hsa-miR-4289, hsa-miR-429,
hsa-miR-4292, hsa-miR-4293, hsa-miR-4294, hsa-miR-4295, hsa-miR-4296, hsa-miR-4297, hsa-miR-4298, hsa-miR-4300, hsa-miR-4301, hsa-miR-4302, hsa-miR-4303, hsa-miR-4304, hsa-miR-4305, hsa-miR-4306, hsa-miR-4307, hsa-miR-4308, hsa-miR-4309, hsa-miR-431-5p, hsa-miR-4310, hsa-miR-4311, hsa-miR-4312, hsa-miR-4313, hsa-miR-4314, hsa-miR-4316, hsa-miR-4317,
hsa-miR-4318, hsa-miR-4319, hsa-miR-432-3p, hsa-miR-432-5p, hsa-miR-4320, hsa-miR-4321, hsa-miR-4322, hsa-miR-4323, hsa-miR-4324, hsa-miR-4325, hsa-miR-4327, hsa-miR-4328, hsa-miR-4329, hsa-miR-433-3p, hsa-miR-4330, hsa-miR-4418, hsa-miR-4420, hsa-miR-4421, hsa-miR-4422, hsa-miR-4423-3p, hsa-miR-4423-5p, hsa-miR-4424, hsa-miR-4425, hsa-miR-4426, hsa-miR-4427,
hsa-miR-4428, hsa-miR-4429, hsa-miR-4430, hsa-miR-4431, hsa-miR-4432, hsa-miR-4433a-3p, hsa-miR-4433a-5p, hsa-miR-4433b-3p, hsa-miR-4433b-5p, hsa-miR-4434, hsa-miR-4435, hsa-miR-4436b-3p, hsa-miR-4436b-5p, hsa-miR-4437, hsa-miR-4438, hsa-miR-4439, hsa-miR-4440, hsa-miR-4441, hsa-miR-4442, hsa-miR-4443, hsa-miR-4445-3p, hsa-miR-4445-5p, hsa-miR-4446-3p, hsa-miR-4446-5p, hsa-miR-4447,
hsa-miR-4448, hsa-miR-4450, hsa-miR-4452, hsa-miR-4454, hsa-miR-4455, hsa-miR-4457, hsa-miR-4458, hsa-miR-4460, hsa-miR-4463, hsa-miR-4464, hsa-miR-4465, hsa-miR-4466, hsa-miR-4467, hsa-miR-4468, hsa-miR-4469, hsa-miR-4470, hsa-miR-4472, hsa-miR-4474-3p, hsa-miR-4474-5p, hsa-miR-4476, hsa-miR-4477a, hsa-miR-4477b, hsa-miR-4478, hsa-miR-4480, hsa-miR-4481,
hsa-miR-4482-3p, hsa-miR-4482-5p, hsa-miR-4483, hsa-miR-4484, hsa-miR-4485-5p, hsa-miR-4486, hsa-miR-4487, hsa-miR-4488, hsa-miR-4490, hsa-miR-4491, hsa-miR-4492, hsa-miR-4493, hsa-miR-4494, hsa-miR-4495, hsa-miR-4496, hsa-miR-4498, hsa-miR-4499, hsa-miR-449a, hsa-miR-449b-3p, hsa-miR-449b-5p, hsa-miR-449c-3p, hsa-miR-449c-5p, hsa-miR-4500, hsa-miR-4501, hsa-miR-4502,
hsa-miR-4503, hsa-miR-4504, hsa-miR-4505, hsa-miR-4506, hsa-miR-4508, hsa-miR-4509, hsa-miR-450a-1-3p, hsa-miR-450a-2-3p, hsa-miR-450a-5p, hsa-miR-450b-3p, hsa-miR-450b-5p, hsa-miR-4511, hsa-miR-4512, hsa-miR-4513, hsa-miR-4514, hsa-miR-4516, hsa-miR-4517, hsa-miR-4518, hsa-miR-4519, hsa-miR-451b, hsa-miR-452-3p, hsa-miR-452-5p, hsa-miR-4522, hsa-miR-4524a-3p, hsa-miR-4524a-5p,
hsa-miR-4524b-3p, hsa-miR-4524b-5p, hsa-miR-4525, hsa-miR-4526, hsa-miR-4527, hsa-miR-4528, hsa-miR-4529-5p, hsa-miR-4530, hsa-miR-4531, hsa-miR-4533, hsa-miR-4534, hsa-miR-4536-3p, hsa-miR-4536-5p, hsa-miR-4537, hsa-miR-454-3p, hsa-miR-454-5p, hsa-miR-4540, hsa-miR-455-3p, hsa-miR-455-5p, hsa-miR-4632-5p, hsa-miR-4633-3p, hsa-miR-4633-5p, hsa-miR-4634, hsa-miR-4635, hsa-miR-4637,
hsa-miR-4638-3p, hsa-miR-4638-5p, hsa-miR-4639-3p, hsa-miR-4639-5p, hsa-miR-4640-3p, hsa-miR-4640-5p, hsa-miR-4641, hsa-miR-4642, hsa-miR-4643, hsa-miR-4644, hsa-miR-4645-3p, hsa-miR-4645-5p, hsa-miR-4646-3p, hsa-miR-4646-5p, hsa-miR-4647, hsa-miR-4648, hsa-miR-4649-3p, hsa-miR-4649-5p, hsa-miR-4650-3p, hsa-miR-4650-5p, hsa-miR-4651, hsa-miR-4652-3p, hsa-miR-4652-5p, hsa-miR-4653-3p, hsa-miR-4653-5p,
hsa-miR-4654, hsa-miR-4657, hsa-miR-4659a-3p, hsa-miR-4659b-3p, hsa-miR-466, hsa-miR-4660, hsa-miR-4661-3p, hsa-miR-4661-5p, hsa-miR-4662a-3p, hsa-miR-4662a-5p, hsa-miR-4662b, hsa-miR-4663, hsa-miR-4664-5p, hsa-miR-4665-5p, hsa-miR-4666a-3p, hsa-miR-4666a-5p, hsa-miR-4666b, hsa-miR-4667-3p, hsa-miR-4667-5p, hsa-miR-4668-3p, hsa-miR-4668-5p, hsa-miR-4669, hsa-miR-4670-3p, hsa-miR-4671-3p, hsa-miR-4672,
hsa-miR-4673, hsa-miR-4674, hsa-miR-4675, hsa-miR-4676-3p, hsa-miR-4676-5p, hsa-miR-4677-3p, hsa-miR-4677-5p, hsa-miR-4678, hsa-miR-4679, hsa-miR-4680-3p, hsa-miR-4680-5p, hsa-miR-4682, hsa-miR-4683, hsa-miR-4684-3p, hsa-miR-4684-5p, hsa-miR-4685-3p, hsa-miR-4685-5p, hsa-miR-4686, hsa-miR-4688, hsa-miR-4689, hsa-miR-4690-3p, hsa-miR-4691-3p, hsa-miR-4691-5p, hsa-miR-4692, hsa-miR-4693-3p,
hsa-miR-4693-5p, hsa-miR-4694-3p, hsa-miR-4694-5p, hsa-miR-4695-5p, hsa-miR-4696, hsa-miR-4697-3p, hsa-miR-4697-5p, hsa-miR-4698, hsa-miR-4699-3p, hsa-miR-4699-5p, hsa-miR-4700-5p, hsa-miR-4701-5p, hsa-miR-4703-3p, hsa-miR-4703-5p, hsa-miR-4704-3p, hsa-miR-4704-5p, hsa-miR-4705, hsa-miR-4706, hsa-miR-4707-3p, hsa-miR-4708-3p, hsa-miR-4708-5p, hsa-miR-4709-3p, hsa-miR-4709-5p, hsa-miR-4710, hsa-miR-4711-3p,
hsa-miR-4711-5p, hsa-miR-4712-3p, hsa-miR-4713-3p, hsa-miR-4714-3p, hsa-miR-4714-5p, hsa-miR-4715-3p, hsa-miR-4716-3p, hsa-miR-4716-5p, hsa-miR-4717-3p, hsa-miR-4717-5p, hsa-miR-4718, hsa-miR-4719, hsa-miR-4720-3p, hsa-miR-4720-5p, hsa-miR-4721, hsa-miR-4722-3p, hsa-miR-4722-5p, hsa-miR-4723-3p, hsa-miR-4723-5p, hsa-miR-4724-3p, hsa-miR-4724-5p, hsa-miR-4725-3p, hsa-miR-4725-5p, hsa-miR-4726-3p, hsa-miR-4726-5p

microRNA set: nuclear speck (GO:0016607)
